GTEx eQTL 2025
Organism: Homo sapiens
Source: Harmonizome
Significance values for all gene-SNP pairs testing likelihood that SNP affects gene expression

ACSM5 (chr16_20438127_T_C_b38; SNP on Chromosome 16 (Genotype Tissue Expression, rs7201498))
PWP2 (chr21_44095088_T_C_b38; SNP on Chromosome 21 (Genotype Tissue Expression, rs4819372))
F5 (chr1_169563395_T_C_b38; SNP on Chromosome 1 (Genotype Tissue Expression, rs4268401))
KIZ (chr20_21119687_C_T_b38; SNP on Chromosome 20 (Genotype Tissue Expression, rs6113140))
HSD17B12 (chr11_43856935_G_A_b38; SNP on Chromosome 11 (Genotype Tissue Expression, rs57635800))
HMGXB3, PDGFRB (chr5_150066032_A_G_b38; SNP on Chromosome 5 (Genotype Tissue Expression, rs216145))
ERAP1 (chr5_96787457_T_C_b38; SNP on Chromosome 5 (Genotype Tissue Expression, rs467735))
CEP104 (chr1_3834165_A_G_b38; SNP on Chromosome 1 (Genotype Tissue Expression, rs6677381))
AP1S1 (chr7_101167702_G_A_b38; SNP on Chromosome 7 (Genotype Tissue Expression, rs2898568))
PRELID3B (chr20_59032613_C_T_b38; SNP on Chromosome 20 (Genotype Tissue Expression, rs6123845))
SCRN2 (chr17_47824874_C_A_b38; SNP on Chromosome 17 (Genotype Tissue Expression, rs34156395))
APIP (chr11_34895725_C_T_b38; SNP on Chromosome 11 (Genotype Tissue Expression, rs72928507))
SLC25A41 (chr19_6436185_A_G_b38; SNP on Chromosome 19 (Genotype Tissue Expression, rs1141220))
GAS2L1 (chr22_29308893_C_T_b38; SNP on Chromosome 22 (Genotype Tissue Expression, rs13055676))
ATP23 (chr12_57949927_C_T_b38; SNP on Chromosome 12 (Genotype Tissue Expression, rs7299249))
C11orf24 (chr11_68270047_A_AC_b38; SNP on Chromosome 11 (Genotype Tissue Expression, rs35234549))
TULP4 (chr6_158230363_C_T_b38; SNP on Chromosome 6 (Genotype Tissue Expression, rs6929952))
NAPG (chr18_10526266_C_G_b38; SNP on Chromosome 18 (Genotype Tissue Expression, rs12962879))
FAM81A (chr15_59443446_C_G_b38; SNP on Chromosome 15 (Genotype Tissue Expression, rs4334234))
MSR1 (chr8_16547704_A_T_b38; SNP on Chromosome 8 (Genotype Tissue Expression, rs55979812))
BCR (chr22_23307055_T_G_b38; SNP on Chromosome 22 (Genotype Tissue Expression, rs131693))
CYTH1 (chr17_78788116_T_C_b38; SNP on Chromosome 17 (Genotype Tissue Expression, rs2889479))
RAB33B (chr9_104098910_C_T_b38; SNP on Chromosome 9 (Genotype Tissue Expression, rs10512325))
DSCAM (chr21_40186312_C_T_b38; SNP on Chromosome 21 (Genotype Tissue Expression, rs73230326))
SENP7 (chr3_101523770_A_C_b38; SNP on Chromosome 3 (Genotype Tissue Expression, rs7631506))
RFX7 (chr15_56150179_C_T_b38; SNP on Chromosome 15 (Genotype Tissue Expression, rs62044110))
TES (chr7_116210509_C_T_b38; SNP on Chromosome 7 (Genotype Tissue Expression, rs28411392))
KCNJ12 (chr17_21404802_G_A_b38; SNP on Chromosome 17 (Genotype Tissue Expression, rs28422881))
SNAP29 (chr22_20697571_G_A_b38; SNP on Chromosome 22 (Genotype Tissue Expression, rs1042668))
USP48 (chr1_21762348_G_A_b38; SNP on Chromosome 1 (Genotype Tissue Expression, rs6667223))
